TIF1 (Saccharomyces cerevisiae): relations recorded in curated interaction databases

TIF1 interacts with AAR2 (IntAct) [PMID 16429126]; ACO1 (IntAct) [PMID 22034500]; ADA2 (IntAct) [PMID 21734642]; ADH1 (IntAct) [PMID 16284124]; ADH2 (IntAct) [PMID 22034500]; ADH3 (IntAct/BioGRID) [PMID 16554755, 22034500]; ATG12 (IntAct/BioGRID) [PMID 11805837]; BAT1 (IntAct) [PMID 22034500]; BAT2 (IntAct) [PMID 22034500]; BMS1 (IntAct) [PMID 16429126]; CCT8 (IntAct) [PMID 16429126]; CDC10 (IntAct) [PMID 11805837]; CDC7 (IntAct) [PMID 19013276]; CHC1 (IntAct) [PMID 16429126]; CKS1 (IntAct/BioGRID) [PMID 16429126, 16554755]; CLN2 (IntAct) [PMID 16429126]; CYC1 (IntAct) [PMID 16284124]; DPH1 (IntAct/BioGRID) [PMID 16554755]; DSN1 (BioGRID) [PMID 21107429]; EMG1 (IntAct) [PMID 16429126]; ENO1 (IntAct) [PMID 16284124, 22034500]; ENO2 (IntAct) [PMID 16284124]; ESF1 (IntAct) [PMID 16429126]; FPR1 (IntAct) [PMID 16284124]; GBP2 (IntAct) [PMID 16429126].
TIF1 interacts with GCN1 (IntAct) [PMID 16429126]; HAP2 (IntAct/BioGRID) [PMID 11805837]; HEM1 (IntAct) [PMID 22034500]; IDH1 (IntAct) [PMID 22034500]; IDH2 (IntAct) [PMID 16429126, 22034500]; IMD3 (IntAct) [PMID 16429126]; IMD4 (IntAct) [PMID 16429126]; IMP3 (IntAct) [PMID 16429126]; IMP4 (IntAct) [PMID 16429126]; KRR1 (IntAct) [PMID 16429126]; LEU1 (IntAct) [PMID 16284124, 22034500]; LSM1 (BioGRID) [PMID 23222640]; LTV1 (IntAct) [PMID 16429126]; MCM2 (IntAct) [PMID 16429126]; MDH1 (IntAct) [PMID 22034500]; MED7 (IntAct/BioGRID) [PMID 11805826, 16429126]; MKS1 (IntAct) [PMID 16429126]; MRM1 (IntAct) [PMID 22034500]; MRP1 (IntAct) [PMID 22034500]; MRPL15 (IntAct) [PMID 22034500]; MRPL17 (IntAct) [PMID 22034500]; MRPL23 (IntAct) [PMID 22034500]; MRPL28 (IntAct) [PMID 22034500]; MRPL3 (IntAct) [PMID 16429126, 22034500]; MRPL35 (IntAct) [PMID 22034500].
TIF1 interacts with MRPL49 (IntAct) [PMID 22034500]; MRPL51 (IntAct) [PMID 22034500]; MRPS35 (IntAct) [PMID 22034500]; MRPS9 (IntAct) [PMID 22034500]; MSH2 (IntAct/BioGRID) [PMID 11805826, 16429126]; NOC4 (IntAct) [PMID 16429126]; NOP14 (IntAct) [PMID 16429126]; NOP56 (IntAct) [PMID 16429126]; NOP58 (IntAct) [PMID 16429126]; NRD1 (IntAct) [PMID 16429126]; NRP1 (IntAct) [PMID 16429126]; OLA1 (IntAct) [PMID 16284124]; PAB1 (IntAct) [PMID 16284124, 16429126]; PGK1 (IntAct) [PMID 16284124, 22034500]; PHB2 (IntAct) [PMID 16429126]; PIN4 (IntAct/BioGRID) [PMID 11805826, 16429126]; PNO1 (IntAct) [PMID 16429126]; PUS7 (IntAct) [PMID 16429126]; PWP2 (IntAct) [PMID 16429126]; RAD50 (IntAct/BioGRID) [PMID 16554755]; RPF2 (IntAct/BioGRID) [PMID 21926967]; RPL10 (IntAct) [PMID 16429126]; RPL13A (IntAct) [PMID 16284124, 22034500]; RPL18A (IntAct) [PMID 16429126]; RPL27A (IntAct) [PMID 16429126].
TIF1 interacts with RPL30 (IntAct) [PMID 16429126]; RPL32 (IntAct) [PMID 22034500]; RPL35A (IntAct) [PMID 16429126]; RPL36A (IntAct) [PMID 16429126]; RPL5 (IntAct) [PMID 16284124]; RPN1 (IntAct/BioGRID) [PMID 16284124, 18757749]; RPN2 (IntAct) [PMID 16284124, 16429126]; RPS13 (IntAct) [PMID 16429126]; RPS17B (IntAct) [PMID 16429126]; RPS2 (IntAct) [PMID 16284124]; RPS20 (IntAct) [PMID 16429126]; RPS27A (IntAct) [PMID 16284124]; RPS3 (IntAct) [PMID 16429126]; RPS5 (IntAct) [PMID 16429126, 22034500]; RRP36 (IntAct/BioGRID) [PMID 16554755]; RRP8 (IntAct) [PMID 16429126]; RRP9 (IntAct) [PMID 16429126]; SDH1 (IntAct) [PMID 22034500]; SEM1 (IntAct) [PMID 16284124]; SEN1 (IntAct) [PMID 16429126]; SKP1 (BioGRID) [PMID 16432255]; SLF1 (IntAct/BioGRID) [PMID 16554755, 22271760]; SSA1 (IntAct/BioGRID) [PMID 16284124, 19536198, 26217697]; SSA2 (IntAct) [PMID 16284124, 16429126, 19536198, 22034500]; SSH1 (IntAct/BioGRID) [PMID 16554755].
TIF1 interacts with TAF12 (IntAct/BioGRID) [PMID 21734642]; TAF5 (IntAct/BioGRID) [PMID 21734642]; TAF6 (IntAct/BioGRID) [PMID 21734642]; TAF9 (IntAct) [PMID 21734642]; TAL1 (IntAct) [PMID 16284124]; TOM1 (BioGRID) [PMID 27552055]; TPI1 (IntAct) [PMID 22034500]; TPS2 (IntAct/BioGRID) [PMID 11805826, 16429126]; TSR1 (IntAct) [PMID 16429126]; UTP15 (IntAct) [PMID 16429126]; UTP18 (IntAct) [PMID 16429126]; UTP20 (IntAct) [PMID 16429126]; UTP6 (IntAct) [PMID 16429126]; XRN1 (IntAct) [PMID 16429126].